Gene set: Anterior polar cataract 2
Species: Homo sapiens
Database: Enrichr library Rare Diseases GeneRIF ARCHS4 Predictions
Set type: genes associated with a disease
Resource: https://www.ncbi.nlm.nih.gov/gene/about-generif

Genes (200):
ALDH4A1, CTIF, MYORG, DPYS, RP11-804H8.5, ITIH2, MAN1A1, APOM, ITIH3, APOH, INHBC, TMEM37, SLC38A3, HPD, HSD17B6, FETUB, FTCD, GJB1, C2, ABCC6, CFI, CIPC, SNX25, BICD2, A2M,
TMT1A, HTN3, RP11-420A21.1, PIPOX, ASGR1, SLC2A2, BRWD1, IQCK, BHMT2, MST1P2, BAAT, F2, F5, HERC2P7, FGL1, SERPINA1, KCNV1, ANG, AMBP, APOA5, CYP7A1, AP002962.1, SERPIND1, SRD5A1, SLC22A1,
SNAPC5P1, ORM2, RP11-90O23.1, APOC4, ASAP1, SERPINF1, OTUD7B, ZCCHC24, TM4SF5, AHSG, HYCC2, SERPINA4, SLC22A7, ZNF781, SORBS1, NDUFA5, HS6ST3, OVCH1, A1CF, GJD4, SERPINA5, FAM185BP, F10, ITIH1, PCSK6,
ISM2, MLXIPL, DPF3, AC208162.1, KCNJ10, CH507-152C13.3, NR0B2, GS1-124K5.7, MLIP, ZNF37CP, CYP8B1, SERPINA11, RP11-700F16.2, DUSP9, C5, RP11-383G10.1, RP11-93I21.2, COL27A1, HPR, NR1I3, C3, CTD-2623N2.3, SLC10A1, ALB, APOC4-APOC2,
CPB2, MAN2B2, CLEC18C, RP11-252A24.8, GPRC5B, SERPINA7, UGT1A4, RNF128, AGT, PTPRM, SAMD4A, PON1, ATRN, TLE1, HTR4, MAOB, SERPINF2, HGD, EAF1, ASCL4, MAP4, PAH, TKTL1, FGD6, AC254847.1,
SERPINC1, RP11-133L14.2, G6PC1, RPL21P122, GPC3, ABCB4, UGT2B7, CLPSL2, HPN, SAA4, NFE2L1, IGFBP1, C2orf72, GPT2, FAM120B, MST1, C4B_2, CFAP77, C4A, CDK18, CPN2, VTN, EFCAB7, RP4-608O15.3, LDHD,
KIAA1549L, PSMD12, CTC-360J11.4, ARID4B, MBL2, CFHR5, LRRFIP2, ANGPTL8, RBP4, MTSS2, AC060834.2, ACSS3, MAT1A, PROC, BOK, SLC12A4, WSB2, F7, ZFP30, AGXT, TOMM70, SUCLG2P4, APOB, NEU4, HYAL1,
F11, SERPINA10, HGFAC, SLC39A14, RPL21P13, HLF, TMOD2, PRODH2, KNG1, PROS1, MXRA7, RGN, UGT2B10, TF, POTEC, ASGR2, OR6R2P, C19orf67, OTC, GFAP, FMO3, AC225828.1, CFHR3, TAT, APOA2
